GO term: arginase activity
Species: Aspergillus nidulans FGSC A4
Database: Gene Ontology annotations
Description: Catalysis of the reaction: L-arginine + H2O = L-ornithine + urea.
Identifier: GO:0004053
Parent terms: is a hydrolase activity, acting on carbon-nitrogen (but not peptide) bonds, in linear amidines
Aspect: molecular function
Evidence codes: IBA biological aspect of ancestor; IDA direct assay; IEA electronic annotation; ISS sequence or structural similarity

Genes annotated directly (1):
- agaA: enables, IDA PMID:7732765; IBA; IEA; ISS
